Organism: Homo sapiens
Source: Enrichr library PFOCR Pathways 2023
Set type: genes read from a pathway figure of a published paper
Resource: https://pfocr.wikipathways.org/

Genes (10):
A4GALT, B3GNT5, B4GALNT1, B4GALT5, GAL3ST1, ST3GAL5, ST8SIA1, UGCG, UGT8, UGT8A

Set: PMC8038663 F1
Study: PMC8038663
